Transcription factor: NFE2L1 (NFE2 like bZIP transcription factor 1)
Species: Homo sapiens
Database: ChEA3 tissue library, retina
Content: genes co-expressed with the factor in samples of this tissue

Co-expressed genes (300):
GNS, LAMB2, P4HB, B3GNT2, NEU1, SLC3A2, RPN1, DGCR2, RPN2, HLA-A, XBP1, SLC12A4, NUCB1, LAMP2, C6orf89, ATP6V0E1, MAN2B1, GLB1, WNT9A, HSPB8, CTSZ, TMED10, PIGT, CTSL, SRPRA,
OS9, ZNF185, SLC9A1, PPP2R5A, SDF4, PGAP6, NOMO1, OSTM1, TPP1, PPIB, GBA1, SCPEP1, RAB11FIP1, SUPT6H, MYO1D, CERS2, VAMP3, TBC1D2B, DNM2, SLC38A10, ARSA, HEXB, KLHL21, PRKCSH, RHOQ,
DNAJC3, FUCA1, CLPTM1, MAN2A1, GRN, ABR, FECH, ELOVL5, SIAH2, HM13, SSH3, ALDH1A3, SCAMP2, MAGT1, TMBIM1, SYNGR2, RETSAT, MANF, YIPF2, DNASE2, PDIA3, UAP1L1, PDLIM5, ZFAND3, APP,
GLIS2, LRFN3, DDOST, PLXNB2, LDLRAP1, PLXND1, TRPC4, LNX2, DHRS3, TMED5, PPP6R1, MEGF8, CCDC106, SLC41A2, CRTAP, STIM1, SGSH, UBN1, RAB5C, SDC2, GPNMB, SDCBP, NPC2, ADAMTSL5, ERP29,
ELOVL7, TMEM184B, GALNT1, DHCR7, MESD, FZD6, NAGA, TMED9, EPS8L2, HIBADH, CD164, DVL3, MAN2B2, MOCS1, SLC35C1, RER1, SERTAD3, SLC38A12, EDEM2, NHERF1, TTC7A, PI4K2A, FICD, TOM1L1, MRPS6,
TM2D2, EZR, STT3B, DMRTA1, GINM1, EEIG1, CLDN23, EPOR, CYP2U1, GAA, CSNK1D, RELA, FCGRT, TM9SF2, CTSB, TMEM102, NMB, LRP10, HEXA, SLC25A23, TBL1X, SPATA20, FUCA2, BTN2A2, NPC1,
LMAN2, LSR, BLVRB, SLC7A5, PLXNB3, RASGEF1A, TMEM147, TXNDC11, ALG12, SPNS2, CD63, CALR, ITGAV, HS1BP3, MFAP3L, HSD17B12, CLCN7, HDLBP, GPRC5C, ALDH9A1, ANXA5, NMT1, PAM, CRAT, HYOU1,
SND1, PTPN1, KIAA2013, SLC7A8, TLCD3A, ADAMTSL4, TMC6, SLC39A7, RNF114, MYRF, NOMO2, MITF, TMEM214, PDK2, PLD3, BCAR1, ARHGAP1, MROH1, SYMPK, TMEM109, ANGPTL2, PEPD, PRDM16, ZMYND15, DAG1,
POFUT2, B2M, ATP1A1, KCTD11, COL18A1, ZNF296, CD81, JMJD8, DAAM2, TRAPPC3, PKN1, VPS18, IFNLR1, CYB5R3, NT5DC1, SKIC2, BSG, CIC, ILRUN, INPPL1, COASY, STK24, FAM234A, AKT1S1, C14orf119,
GRAMD4, PMP22, ITPKB, CDK18, GMPR2, FGFRL1, TMCO4, BACE2, CTSA, SLC25A39, PROSER2, PPIC, FAM110C, ENPP2, WDR81, NECTIN2, ASCC2, ERGIC3, NFIX, CMTM8, SURF4, SAMD4B, S1PR5, SSR4, BAHD1,
FBXO7, DNAJC1, BET1L, SHISA5, DAP, LGALS3BP, SELENOM, SLC44A2, TES, LGMN, PLEKHG6, GYS1, C19orf38, UNC45A, HLA-B, ARAP1, VPS26C, LPIN2, PNPLA6, PLPBP, SLC25A1, ENDOD1, GDE1, IRF9, PLEKHG3,
RASSF3, RAB27A, TM9SF1, SNAP23, PGM1, PLPPR2, ANKRD52, HSD17B14, CIB1, SHB, FAM174C, RBM38, ALG2, RNF128, LRRC1, MMP15, PITPNA, COMT, ATP13A1, COL8A2, PSKH1, SLC35E4, SLC9A8, MUL1, ATMIN
